# Pyrimidine salvage

Organism: Homo sapiens
Source: Harmonizome dataset Reactome Pathways 2024
Set type: pathway
Association: protein-pathway associations from curated pathways
Measurement: association by literature curation

Genes (11):
- UCK2 (uridine-cytidine kinase 2)
- TK2 (thymidine kinase 2)
- UPP1 (uridine phosphorylase 1)
- CDA (cytidine deaminase)
- TK1 (thymidine kinase 1)
- PUDP (pseudouridine 5'-phosphatase)
- UCK1 (uridine-cytidine kinase 1)
- UPP2 (uridine phosphorylase 2)
- DCK (deoxycytidine kinase)
- UCKL1 (uridine-cytidine kinase 1 like 1)
- TYMP (thymidine phosphorylase)

Link: https://reactome.org/PathwayBrowser/#/R-HSA-73614
